thyroxine 5-deiodinase activity
Xenopus tropicalis, Gene Ontology annotations

Catalysis of the reaction: 3,3',5'-triiodo-L-thyronine + iodide + acceptor + H+ = L-thyroxine + acceptor-H2.

Identifier: GO:0033798
Synonyms: inner ring-deiodinating pathway
Parent terms: is a oxidoreductase activity, acting on X-H and Y-H to form an X-Y bond
Aspect: molecular function
Evidence codes: IEA electronic annotation

Genes annotated directly (2):
- dio3 (deiodinase, iodothyronine, type 3): enables, IEA
- dio1 (deiodinase, iodothyronine type 1): enables, IEA
